Set: swi5-sfr1 complex
Species: Homo sapiens
Database: Harmonizome dataset COMPARTMENTS Text-mining Protein Localization Evidence Scores
Description: A conserved DNA recombinase mediator complex that contains two Swi5 monomers and one Sfr1 monomer in Schizosaccharomyces, or orthologs thereof (e.g. Sae3p and Mei5p in Saccharomyces). (Gene Ontology, GO_0032798)
Set type: cellular component
Association: protein-cellular component associations from automated text-mining of biomedical literature
Measurement: association by text-mining

Genes (11):
SWI5, SFR1, RAD51D, RAD51, DMC1, RAD54B, RAD52, FANCM, SMARCA1, RNF31, BRCA2
